endosomal part
Homo sapiens, Harmonizome dataset COMPARTMENTS Curated Protein Localization Evidence Scores

Any constituent part of an endosome, a membrane-bounded organelle to which materials ingested by endocytosis are delivered. (Gene Ontology, GO_0044440)

Set type: cellular component
Association: protein-cellular component associations by integrating evidence from manual literature curation
Measurement: association by literature curation

Genes (264):
EHD4, SNX4, SNX5, SNX6, SNX1, SNX2, SNX3, JMJD7-PLA2G4B, VAMP8, RET, MITD1, KIAA0319, SNX8, HLA-DPB1, ATG9A, NCF4, VPS11, VPS18, MICALL1, MARCHF8, MARCHF1, RAP2A, TYRP1, AP3D1, PML,
RAB21, VPS26A, CLCN3, HLA-DPA1, SPPL2B, GOLIM4, SNF8, ABCA7, EPHB1, RHOB, SNX18, SNX10, SNX16, MRC1, PIKFYVE, CD68, CD63, MCOLN1, PMEL, HLA-DRB5, HLA-DRB4, HLA-DRB1, HLA-DRB3, ZFYVE28, TPCN2,
ZFYVE27, SNX17, USP8, ARL8A, ARL8B, PACSIN2, STARD3, CFTR, SLC9A7, SLC9A6, TLR3, RABEPK, SCYL2, HLA-DRA, LAMTOR4, LAMTOR5, HPS6, KIF13A, TMEM106B, AP1G2, SCAMP1, SCAMP2, SCAMP5, VPS33B, LAMTOR3,
LAMTOR2, LAMTOR1, WASHC2C, CLIP3, EGFR, ZFYVE9, ATP11B, IFITM3, CD1A, CD1C, CD1B, CD1D, TSG101, EHD1, EHD2, SLC6A4, WIPI1, RAB11FIP4, RAB11FIP2, RAB11FIP3, ARF6, SNX27, FIG4, UBAP1, RILP,
VPS4B, ERBB2, NDRG1, EHD3, RBSN, PRF1, ATP6V0A2, SLA2, GRB14, VPS52, VPS25, ITM2B, WDR44, VPS53, CCDC6, RUFY1, PMEPA1, TMEM59, PLA2G4B, APPL2, APPL1, JMJD7, NDFIP2, EEA1, SLC29A3,
TMBIM1, STARD3NL, OCA2, RAB27B, RAB27A, VPS28, TMEM165, GGA1, CHMP7, HLA-DQB1, TPCN1, CHMP1A, VTI1B, PCM1, KIF16B, HLA-DQA1, PLEKHF2, HLA-DOB, HLA-DOA, HLA-DQB3, RAB8B, LAMP2, VPS37A, VAC14, LAMP5,
RAP2B, RFFL, HLA-DMA, LDLRAD4, TICAM2, VPS37D, VPS37B, RAB8A, VPS39, LAMP1, VPS37C, MTMR4, TLR4, CTSB, CTSL, CTSK, TLR7, CTSS, TAB1, IRF7, RAB15, LY96, STEAP3, TF, EPHA4,
AMN, CYB561A3, TAB3, ATP6V0D1, TLR8, TLR9, MVB12A, CHMP4B, RPS27A, REP15, CHMP4A, ANXA8, TMEM163, RAB35, LNPEP, ZFYVE16, ACAP2, MVB12B, ANKFY1, ANXA6, UBA52, MAP3K7, SLC9A9, SLC11A2, CD320,
TRAF6, CLCN5, HLA-F, HLA-G, HLA-A, HLA-B, TAB2, INS, ATP6V0B, ANXA2, RAP2C, ATP6V0C, INSR, LLGL1, ATP6V0A4, LDLR, IRAK1, IRAK4, ATP6V0A1, UBC, ECE1, IRAK2, MYD88, HLA-E, HLA-C,
VAMP7, PRLR, WLS, CUBN, DCSTAMP, TBK1, ANXA8L1, UBB, RAB12, RAB17, FCGR1A, IKBKE, SLC11A1, CLCN6, RAB5A, SYNDIG1, RNF13, ATP6V0E1, ATP6V0E2, APOB, ATP6V0D2, FCGR1BP, CD14, TCIRG1, B2M,
CD8B, TICAM1, VPS45, MYO1B, CLCN4, CD207, JAK2, PLEKHF1, PI4K2A, SPPL2A, RAB11B, ZDHHC2, STX8, TMEM184A
